Organism: Mus musculus (genes given as human orthologs)
Source: Harmonizome dataset MPO Gene-Phenotype Associations
Set type: phenotype
Association: gene-phenotype associations from phenotyping studies of knockout mice
Measurement: association by various assays depending on phenotype

Genes (14):
- TLR3 (toll like receptor 3)
- TICAM1 (TIR domain containing adaptor molecule 1)
- SH2D1A (SH2 domain containing 1A)
- CCR5 (C-C motif chemokine receptor 5)
- GIMAP1-GIMAP5 (GIMAP1-GIMAP5 readthrough)
- CLNK (cytokine dependent hematopoietic cell linker)
- CD1D (CD1d molecule)
- AIRE (autoimmune regulator)
- CXCR2 (C-X-C motif chemokine receptor 2)
- TYROBP (transmembrane immune signaling adaptor TYROBP)
- MYD88 (MYD88 innate immune signal transduction adaptor)
- HCST (hematopoietic cell signal transducer)
- FCER1G (Fc epsilon receptor Ig)
- TLR9 (toll like receptor 9)

Set: abnormal nk t cell physiology
any functional anomaly of the distinct lineage of T cells expressing natural killer cell markers and having T cell receptors characterized by the usage of a restricted repertoire of variable region gene segments (Mammalian Phenotype Ontology, MP_0008042)
Link: http://www.informatics.jax.org/searches/Phat.cgi?id=MP:0008042
